# Innate lymphoid cell, Peritoneal fluid

Organism: Homo sapiens
Source: CellMarker 2.0
Tissue: Peritoneal fluid
Condition: normal

Marker genes (2):
- IL7R (interleukin 7 receptor): reported as CD127; experiment (PMID 31907005)
- KIT (KIT proto-oncogene, receptor tyrosine kinase): reported as CD117; experiment (PMID 31907005)

Cell Ontology: CL:0001065
Papers: Mass cytometry analysis reveals a distinct immune environment in peritoneal fluid in endometriosis: a characterisation study. BMC medicine 2020 (PMID 31907005)
